Set: BL1573 (CDC2L6)
Species: Homo sapiens
Database: Harmonizome dataset NURSA Protein Complexes
Set type: protein complex
Association: protein-protein complex associations by identification of protein in complex recovered using IP-MS
Measurement: protein complex by immuno-precipitation followed by mass spectrometry

Genes (155):
HNRNPK RRN3 DDX21 CNOT1 U2AF1 SEPTIN9 RANGAP1 MTA2 PARP1 RFC2 PRPF40A HSPA1L GTF2IRD1 UBTF RIF1 POLR1G RUVBL2 DDX56 HNRNPF RAVER1 DCD KPNB1 HSPA8 DDX19A DNM2
DNAJB14 RAD50 TUBA3E GTF2I PUM2 CDK11A GAR1 HSPA5 NACC1 RFC4 TUBA1B SAP30BP GTF3C5 DHX15 CCT4 RXRB TUBB4B PNO1 PTBP1 ELOA MAGED2 WIZ NUP153 TOP1MT SMARCA4
KIF20A CCT3 DIAPH3 DDIT4 MSH6 RFC1 CCNC TOP2B XPO1 RBM39 POLR1E EEF1A2 KIF23 NUMA1 DSP SCAF8 SMC3 MYBBP1A EIF3K CHD8 COIL CLASP2 SCYL2 NOP9 ACTB
EEF1A1 MATR3 TCOF1 HSPA6 SNRNP200 POLR1B GTF3C1 CCT2 RRM2B RPRD2 TAF4 PCBP2 ARHGEF2 LMNA RACGAP1 SYMPK POLR1A PSMB1 KIFC1 TOP1 DDX5 NOP58 SFPQ RUVBL1 NFATC2IP
DDX39A ACTL6A TOP2A POLR2E RFC5 CNOT7 TBL3 TUBB FNBP4 NIFK NAT10 EIF4A2 HSP90B1 NUP107 HSP90AA1 SMC1A HNRNPU MKI67 MAPT NOLC1 RBM25 DDX17 ACTC1 ADD1 RBBP4
KHDRBS1 NOP56 TANC1 CLASP1 HNRNPH2 KIF22 GATAD2A U2AF2 U2SURP HSPA1B HNRNPM SMARCC2 DDX3Y DDX52 HDAC1 PCBP1 ALYREF PIAS2 POLR1C RBM14 RFC3 EIF4A3 POLDIP3 HSP90AB1 HCFC1
AHCTF1 BLM HLTF TAF6 TRIP13
